positive regulation of hydrolase activity
Homo sapiens, Harmonizome dataset GO Biological Process Annotations 2015

Any process that activates or increases the frequency, rate or extent of hydrolase activity, the catalysis of the hydrolysis of various bonds. (Gene Ontology, GO_0051345)

Link: http://amigo.geneontology.org/amigo/term/GO:0051345
Set type: biological process

Genes (772):
ABCA7, ABHD5, ABL2, ABR, ACADVL, ACAP1, ACAP2, ACAP3, ACER2, ACVR1C, ADAP1, ADAP2, ADCY1, ADCY2, ADCY3, ADCY4, ADCY5, ADCY6, ADCY7, ADCY8, ADCY9, ADCYAP1, ADCYAP1R1, ADD1, ADRA1A,
ADRB1, ADRM1, AFDN, AGAP1, AGAP11, AGAP2, AGAP3, AGAP4, AGAP5, AGAP6, AGAP7P, AGAP9, AGRN, AGT, AGTR1, AGTR2, AHSA1, AHSA2P, AIFM1, AIM2, AKAP13, AKAP6, AKIRIN2, ALDH1A1, ALDOB,
ALOX12, ALS2, ALS2CL, ANG, ANKRD27, ANP32B, APAF1, APOA1, APOA5, APOC2, APOH, APP, ARAP1, ARAP2, ARAP3, ARF4, ARFGAP1, ARFGAP2, ARFGAP3, ARFGEF1, ARFGEF2, ARFGEF3, ARHGAP1, ARHGAP10, ARHGAP11A,
ARHGAP11B, ARHGAP12, ARHGAP15, ARHGAP17, ARHGAP18, ARHGAP19, ARHGAP20, ARHGAP21, ARHGAP22, ARHGAP23, ARHGAP24, ARHGAP25, ARHGAP26, ARHGAP27, ARHGAP29, ARHGAP30, ARHGAP31, ARHGAP32, ARHGAP33, ARHGAP35, ARHGAP36, ARHGAP4, ARHGAP42, ARHGAP44, ARHGAP45,
ARHGAP5, ARHGAP6, ARHGAP8, ARHGAP9, ARHGDIA, ARHGDIB, ARHGDIG, ARHGEF1, ARHGEF10, ARHGEF10L, ARHGEF11, ARHGEF12, ARHGEF15, ARHGEF17, ARHGEF18, ARHGEF19, ARHGEF2, ARHGEF25, ARHGEF26, ARHGEF28, ARHGEF3, ARHGEF33, ARHGEF37, ARHGEF38, ARHGEF39,
ARHGEF40, ARHGEF5, ARHGEF6, ARHGEF7, ARHGEF9, ARL1, ARL6IP5, ARRB1, ASAP1, ASAP2, ASAP3, ASNS, ASPH, ATF3, ATF4, ATF6, ATP1B1, ATP1B2, ATP1B3, ATP6V0D1, AVPR1A, AVPR1B, AXIN1, AXIN2, BAD,
BAK1, BAX, BCAP31, BCAR3, BCAS3, BCL10, BCL2L10, BCL2L11, BCL2L13, BCR, BEX3, BID, BIN1, BMP2, BNIP2, BOK, C5AR1, CALR, CAMK4, CARD8, CASP1, CASP10, CASP14, CASP2, CASP3,
CASP7, CASP8, CASP8AP2, CASP9, CAV1, CAV2, CCK, CCL11, CCL19, CCL2, CCL24, CCL26, CCL5, CCN1, CCN2, CD300A, CD40, CDC42EP2, CDKL5, CDKN1B, CFLAR, CHM, CHML, CHN1, CHN2,
CHP2, CHTOP, CIDEB, CLPX, COA8, COL4A3, CR1, CRADD, CREB1, CTDSP2, CTSH, CUL7, CXCL8, CXXC1, CYCS, CYFIP2, CYTH1, CYTH2, CYTH3, CYTH4, DAB2IP, DAP, DAPK1, DCTN1, DDIT3,
DDX11, DDX3X, DENND1A, DENND1B, DENND1C, DENND2A, DENND2B, DENND2C, DENND2D, DENND3, DENND4A, DENND4B, DENND4C, DENND5A, DENND5B, DENND6A, DENND6B, DEPDC1, DEPDC1B, DEPDC5, DIABLO, DIS3, DLC1, DNAJB1, DNAJB11,
DNAJB6, DNAJB9, DNAJC1, DNAJC10, DNAJC24, DNAJC3, DNMBP, DOCK1, DOCK10, DOCK11, DOCK2, DOCK3, DOCK4, DOCK5, DOCK6, DOCK8, DOCK9, ECT2, ECT2L, EDEM1, EDNRA, EGFR, EGLN3, EIF2AK3, EIF2B1,
EIF2B2, EIF2B3, EIF2B4, EIF2B5, EIF2S1, ELMOD1, ELMOD2, EPS8L1, EPS8L2, ERBB2, ERN1, ERRFI1, ESR1, EVI5, EVI5L, EXTL3, EZH2, F11R, F2R, F3, FABP1, FADD, FAM13A, FAM13B, FAM162A,
FARP1, FARP2, FAS, FASLG, FBLN1, FBXO8, FFAR1, FGD1, FGD2, FGD3, FGD4, FGD5, FGD6, FGF10, FGF2, FGFR1, FGFR2, FGFR3, FIS1, FKBP14, FLT1, FN1, FNIP1, FNTA, FOXL2,
FZD10, GABARAPL2, GAPVD1, GARNL3, GBF1, GCGR, GDI1, GDI2, GDPGP1, GFPT1, GIT1, GIT2, GM2A, GMIP, GNA13, GNA15, GNAO1, GNAQ, GNAT1, GOSR2, GPER1, GPIHBP1, GPLD1, GPR55, GRK2,
GRTP1, GSK3A, GSK3B, GSN, HACD3, HDGF, HERC1, HERC2, HERPUD1, HIP1, HMGB1, HMGB2, HRAS, HSP90B1, HSPA5, HSPD1, HSPE1, HTR2A, HTR2B, HTRA2, HYOU1, IFI16, IFI27, IFNG, IFT57,
IGFBP1, IL24, IQGAP1, IQSEC1, IQSEC2, IQSEC3, ITGA1, ITGA2, ITK, ITPR1, ITPR2, ITPR3, ITSN1, ITSN2, JAK2, JUN, KALRN, KDELR3, KIT, KLHDC3, KNDC1, LAMTOR1, LAMTOR2, LAMTOR3, LAMTOR4,
LAMTOR5, LCK, LIMS1, LLGL1, LMF1, LMNA, LOC101060321, LOC101060376, LOC102723859, LPAR1, LPAR2, LRRK2, MADD, MAGI2, MAP3K5, MAPK12, MAPK8, MAPK9, MBTPS1, MBTPS2, MCF2, MCF2L, MCF2L2, MEF2C, MEFV,
MEN1, MMP14, MON2, MS4A2, MSH2, MSH3, MSH6, MTCH1, MTCL1, MUL1, MYBPC3, MYC, MYDGF, MYL3, MYL4, MYO9A, MYO9B, NCKAP1L, NDEL1, NDUFA13, NEK5, NET1, NF1, NGEF, NGF,
NKX3-1, NLRC4, NLRP1, NLRP12, NLRP2, NLRP3, NMUR1, NMUR2, NOD1, NODAL, NPNT, NPRL2, NPRL3, NR1H2, NR1H3, NTRK1, OBSCN, OCRL, OPHN1, P2RX1, P2RY12, PARP16, PCNA, PCOLCE, PCOLCE2,
PCP2, PDCD2, PDCD5, PDCD6, PDE1A, PDE1B, PDE1C, PDGFRA, PDGFRB, PDIA5, PDIA6, PDPK1, PERP, PFN1, PFN2, PGAM5, PICALM, PIDD1, PIN1, PINK1, PKP4, PLA2G1B, PLA2G5, PLCB1, PLCB2,
PLCE1, PLCG1, PLEK, PLEKHG1, PLEKHG2, PLEKHG3, PLEKHG4, PLEKHG4B, PLEKHG5, PLEKHG6, PLEKHG7, PLIN5, PLSCR1, PLXNB1, PMAIP1, PML, PNLIP, POT1, PPARG, PPARGC1B, PPM1F, PPP1R15A, PPP2R5B, PREB, PRELID1,
PREX1, PREX2, PRKACA, PRKACB, PRKACG, PRKAR1A, PRKAR1B, PRKAR2A, PRKAR2B, PRKCA, PRKCD, PRKCE, PRKCG, PRKCZ, PRKD1, PRKD2, PSD, PSD2, PSD3, PSD4, PSMD14, PSME1, PSME3, PSME4, PTGIR,
PTPA, PTPN1, PYCARD, RAB3A, RAB3GAP1, RAB3GAP2, RAB3IL1, RAB3IP, RABEP1, RABEP2, RABGAP1, RABGAP1L, RABGEF1, RABIF, RACGAP1, RACK1, RALBP1, RALGDS, RALGPS1, RALGPS2, RANBP1, RANBP10, RANGAP1, RANGRF, RAP1A,
RAP1GAP, RAP1GAP2, RAP1GDS1, RAPGEF1, RAPGEF2, RAPGEF3, RAPGEF4, RAPGEF5, RAPGEF6, RAPGEFL1, RASA1, RASA2, RASA3, RASA4, RASA4B, RASAL1, RASAL2, RASAL3, RASGEF1A, RASGEF1B, RASGEF1C, RASGRF1, RASGRF2, RASGRP2, RASGRP3,
RASGRP4, RCBTB2, RCC1, REST, RGL1, RGL2, RGL3, RGL4, RGN, RGP1, RGS1, RGS10, RGS11, RGS12, RGS13, RGS14, RGS16, RGS17, RGS18, RGS19, RGS2, RGS20, RGS21, RGS22, RGS3,
RGS4, RGS5, RGS6, RGS7, RGS8, RGS9, RIC1, RIC8A, RIC8B, RIN1, RIN2, RIN3, RINL, RIPK1, RIPK3, ROBO1, RP2, RPGR, RPS27L, RPS3, RSU1, RYR2, S100A10, S100A8, S100A9,
S1PR4, SBF1, SBF2, SEC31A, SELE, SEMA4D, SENP1, SERGEF, SERP1, SERPINB3, SETMAR, SFRP1, SFRP2, SGSM2, SGSM3, SH2D3A, SH2D3C, SH3BGRL3, SH3BP1, SHC1, SIPA1, SIPA1L2, SIPA1L3, SIRT1, SMAD3,
SMAP1, SMAP2, SNCA, SNX13, SNX18, SNX9, SOS1, SOS2, SOX7, SPATA13, SRGAP1, SRGAP2, SRGAP3, SRPRA, SRPRB, SSBP1, SSR1, STARD13, STARD8, SYNGAP1, SYVN1, TAGAP, TATDN2, TBC1D1, TBC1D10A,
TBC1D10B, TBC1D10C, TBC1D12, TBC1D13, TBC1D14, TBC1D15, TBC1D16, TBC1D17, TBC1D19, TBC1D2, TBC1D20, TBC1D21, TBC1D22A, TBC1D22B, TBC1D24, TBC1D25, TBC1D26, TBC1D2B, TBC1D30, TBC1D3H, TBC1D4, TBC1D5, TBC1D8, TBC1D8B, TBC1D9,
TBC1D9B, TBCD, TBXA2R, TFAP4, THY1, TIAM1, TIAM2, TLN1, TNF, TNFRSF10A, TNFRSF10B, TNFSF10, TNFSF15, TNNT2, TOR1AIP1, TOR1AIP2, TPM1, TPP1, TRADD, TRAF2, TRAPPC1, TRAPPC4, TRIO, TSC2, TSPYL2,
TXK, UACA, UHRF1, USP17L2, USP6NL, VAPB, VAV1, VAV2, VAV3, VCP, VEGFA, VPS9D1, VRK3, WFS1, WIPI1, WNT11, WNT3A, WRN, XBP1, XDH, YIF1A, ZBTB17
